Organism: Drosophila melanogaster
Source: TargetScan Fly 7.2
Method: predicted from conserved seed matches in 3' UTRs; 8mer sites are usually the strongest, then 7mer-m8 and 7mer-A1

Predicted targets whose best site is 7mer-a1 (30):
CG10338 CG17005 CG32808 CG33995 CG45084 CG46320 CG6294 ClC-a cpx dind dve eIF1A eys inaF-A inaF-B inaF-C jing kappaB-Ras MRP mthl1 nsl1 pre-mod(mdg4)-W Ptp10D RanBPM raptor
Rpp20 sd smg TM4SF ZnT33D

Predicted targets whose best site is 7mer-m8 (35):
Atg13 Cf2 CG10077 CG11030 CG11141 CG30427 CG31323 CG4259 CG43187 CG43732 CG46307 CG8500 CG8641 Cp19 Csk csw cue CycJ Cyp4aa1 DIP-alpha Dpp10 Glys jeb kek6 mamo
Pgm2a pum Rchy1 Rgk1 Rtca Scamp Setd3 Slh slo Usp7

Predicted targets whose best site is 8mer (28):
- 14-3-3epsilon (14-3-3epsilon)
- alpha-Est9 (alpha-Esterase-9)
- ATPsynB (ATP synthase, subunit B)
- bdl (borderless)
- Blimp-1 (Blimp-1)
- CG14431 (uncharacterized protein)
- CG32767 (uncharacterized protein)
- CG42346 (uncharacterized protein)
- CG4456 (uncharacterized protein)
- CG4629 (uncharacterized protein)
- CG8617 (uncharacterized protein)
- CG8630 (uncharacterized protein)
- CG9663 (uncharacterized protein)
- CG9705 (uncharacterized protein)
- Crtc (CREB-regulated transcription coactivator)
- CycG (Cyclin G)
- Dyrk3 (Dual-specificity tyrosine phosphorylation-regulated kinase 3)
- Elovl7 (ELOVL fatty acid elongase 7)
- frj (farjavit)
- Gdap2 (Gdap2)
- Glycogenin
- GlyT (Glycine transporter)
- Hr4 (Hormone receptor 4)
- inc (insomniac)
- MFS16 (Major Facilitator Superfamily Transporter 16)
- nAChRalpha6 (nicotinic Acetylcholine Receptor alpha6)
- NaCP60E (Na channel protein 60E)
- snama (something that sticks like glue)

microRNA family: miR-986-5p
